Organism: Homo sapiens
Source: miEAA, NPInter precursor

microRNAs (3):
hsa-mir-206, hsa-mir-196a-2, hsa-mir-30c-1

microRNA set: RNF220
